# mir-19

Organism: Homo sapiens
Source: miEAA, miRBase Family precursor

microRNAs (3):
- hsa-mir-19a
- hsa-mir-19b-1
- hsa-mir-19b-2
